GO term: metal ion transport
Species: Canis lupus familiaris
Database: Gene Ontology annotations
Description: The directed movement of metal ions, any metal ion with an electric charge, into, out of or within a cell, or between cells, by means of some agent such as a transporter or pore.
Identifier: GO:0030001
Parent terms: is a monoatomic cation transport
Child terms with annotated genes: transition metal ion transport (90); potassium ion transport (156); sodium ion transport (146); calcium ion transport (216); lithium ion transport (1); lead ion transport (1); magnesium ion transport (18)
Aspect: biological process
Further genes annotated only to more specific terms: 505
Evidence codes: IBA biological aspect of ancestor; IEA electronic annotation

Genes annotated directly (1):
- TRPM5 (transient receptor potential cation channel subfamily M member 5): involved in, IBA; IEA

Genes annotated directly: involved in, IEA (37):
SLC41A3 SLC11A1 SLC39A7 SLC39A11 SLC39A6 TRPM2 SLC11A2 TRPM7 SLC39A1 SLC30A7 KCNJ15 SLC30A5 TRPM8 SLC39A2 TRPM1 NDFIP1 SLC39A5 SLC39A8 SLC39A14 SLC41A2 SLC8A1 SLC41A1 SLC39A4 KCNJ1 SLC39A12
SLC39A10 SLC39A3 SLC8A3 SLC39A9 KCNJ10 KCNU1 SLC8A2 NDFIP2 TRPM3 TRPM6 SLC39A13 TRPM4
